Organism: Homo sapiens
Source: MSigDB 2026.2.Hs, GO biological process

Members (761):
CCNY, AGAP2, RIPK3, CTF1, DCAF1, PSMC6, ABCG1, SMYD5, PIK3C3, DCUN1D3, ANGPT1, ZYG11B, PRKAR1A, EEF2, BIRC7, IL18, NUB1, UBE2L3, HAMP, WNT5A, RPL26, CRIPTO, COA3, FBXO4, SORL1,
WDFY2, LIF, RASSF2, RASSF1, EIF3C, DAZ1, DET1, HNRNPU, PRELID1, VIP, ISL1, GPC3, DCUN1D1, S100A10, RWDD3, CDK1, FAF1, EIF2B1, NEDD4, PRICKLE1, SNX33, PAEP, TRAF2, TLR6, DDR2,
TLR3, OAZ1, TRIB2, APC, PIWIL2, MAP3K4, MST1R, ECT2, TRIB3, RNF41, PABIR2, F12, FGFR3, MMP14, RPS6KB2, SYNCRIP, PSMC5, XBP1, BAG6, YBX3, CREBL2, JTB, CEBPA, PABIR1, UBE3A,
FGFR1, CR1, FAM107A, MPV17L2, EFNA1, TRAF7, TNK2, RPL5, PRKDC, RAP1A, TREM2, DDRGK1, KEAP1, UBE2S, PKM, EZR, HNRNPD, PLK2, IRGM, SRCIN1, SVIP, FBXW8, CDC20B, PEF1, KRT17,
MALT1, CREBRF, MAP2K5, RECK, MT3, CCL5, NDFIP2, ELOB, ZFP91, FGF2, JAK2, MIURF, UBQLN1, PLGRKT, IST1, TIFAB, MAD2L2, CACUL1, LRP2, MDM2, IL17F, FZR1, CASP8, PIK3R6, THPO,
ARL2BP, ATG14, PIK3CA, RNF180, PICALM, IL20, RAB1A, SENP2, FLT1, IL10, HDAC2, ITGB1BP1, METTL5, IFNG, SGTA, AMER1, SASH1, ZNF268, RPS27L, SOAT1, RAPGEF2, UBB, ADCYAP1, PRR16, DHX29,
TNIP1, PILRB, BBS7, IL4R, TCF7L2, KIT, CNTF, TGFB1, UBE2N, TRUB2, PRKAR1B, SMAD7, PSMC2, CLIP3, CLN6, PIK3CG, TBC1D10A, DCUN1D2, HABP4, NFAT5, GSAP, WFS1, GABARAP, ADAM9, ITGA2,
PIAS4, RALBP1, ARNT, GGA3, GAS6, LARP4, MARCHF2, COPS8, KIF14, SIRT1, CCL21, SIRT6, PIAS1, DERL1, MIR15B, SOCS5, FBH1, DCUN1D4, SLC6A6, CDKN1A, CD80, UBE2D1, PSMC3, ATXN3L, FMR1,
CDK5RAP3, RAB3GAP1, RBX1, LAPTM5, STOX1, TAB2, RAB3GAP2, ASB9, CDC14B, STRADA, EIF4A3, TMX1, KHDRBS1, BOLL, ERBB2, SH3BGRL, CSNK1E, UBE2K, SLC2A13, CALCA, IL23A, NFE2L2, ABCB10, IDE, FOXO1,
MMP9, OTUD6B, SLC2A10, TNFAIP3, LARP1B, COMMD1, ABI1, LILRA2, IL12B, YTHDF2, CLEC3B, MRNIP, ATG7, CCDC22, PLXNB2, PABPC1L, RNF139, YTHDF3, AGO2, DCUN1D5, APP, CSPG4, FXR2, IP6K2, KCTD10,
TSPYL5, TMEM259, SGSM3, CSNK2A1, SET, UNC119, MSN, UFL1, PAXIP1, CCDC6, ANXA2, BCAP31, LARP4B, NPM1, NEDD4L, SP1, CD86, BAG2, MAP3K7, RIGI, HSP90AA1, ZCCHC4, CARD9, TACO1, IGF2BP1,
KDR, EIF4G1, PAQR3, SEPTIN4, CUL4A, FLT3, BCL3, GSK3A, DAZL, RPS4X, SOCS4, PTPRC, IL12A, EGF, PTPN22, TLR9, IL4, PTTG1IP, MAP2K1, PLA2G10, STRADB, ELAVL1, ETAA1, NNMT, RCHY1,
RAD23A, KCNE2, PTK2B, BIRC8, IL2RG, CSNK1A1, PIK3R5, RIPK2, CSNK1D, CCL19, GRN, MAGEA2B, LTBR, GUF1, FANCI, PRRC2A, TF, WNK3, TNFSF18, UBXN2A, TMTC3, VPS28, L3MBTL3, LTB, LARP1,
SUMO1, XIAP, RNFT2, CPEB3, MTPN, EGR1, STX5, KDM1A, PLK1, ADRA2A, CIRBP, HPSE, FURIN, RASGRP1, NSF, TIPARP, IL34, COP1, PHF23, USP5, PLCB1, PPIA, FGF7, MAPK1, EEF2KMT,
RACK1, NRDC, PDCD10, DAB2, ITLN1, AKT2, UHMK1, FLT4, CD81, CHRNA7, RAB1C, MAPK9, DNAJB2, DHX9, PRKAR2A, IL31RA, IL13, ODAM, BCAP29, GNL3, FANCM, ASB5, HSPA1B, YBX1, EREG,
ZC3H12A, PSMD10, METTL3, AURKAIP1, TAF1, BCL10, IL23R, HDAC4, NRG1, ANXA2P2, MIF4GD, RCN3, MMD2, ENO1, MTA1, BMP4, MYCBP2, MUSK, HPN, FASTKD3, ABCA2, TNF, TRIM6, VSIR, TENT5B,
LDB1, FAXDC2, PSENEN, RNF128, PTK2, OSBPL7, SH3D19, IL10RB, ELANE, OAZ2, PRKCH, UBR3, CAV3, LRP1, DAB2IP, VGLL4, IL33, TNFSF12, PCSK9, DHX36, RPS6KB1, CUL3, ATP5IF1, CYFIP2, INHBA,
RHOA, RNFT1, IL13RA1, RSPO1, BIRC2, RAMP1, SOX17, CASP3, NAT10, MYDGF, DNAJC3, SPRY2, CTNNB1, TRAF6, UPF3A, SUFU, NOD2, VPS35, UBE2C, PPP2R3A, EIF5A, PIAS3, HES1, SNX9, ADAM8,
YTHDF1, CENPX, EGLN2, GSK3B, RILP, SNX1, FGF1, METTL14, RMND1, RIPK1, PACSIN3, IL11, LCP2, BIRC3, FGF10, TPX2, ASPH, EIF2B2, LIMCH1, SYAP1, FGF18, MELTF, PRMT1, BARD1, CENPS,
PRRC2B, PARP14, OAZ3, PPP1R15A, UBE2V2, IFNL1, PPEF1, FADD, C4BPB, ANGPTL8, ACVR2A, NEDD9, SPRTN, CNBP, NEURL3, CDC20, CCDC88A, DAZ3, TRAF4, DOK7, ALS2, ASTL, RARRES2, UHRF1, AXIN1,
PRKN, BMP2, SPSB4, PDGFRB, C3, KLHL40, DIPK2A, CEP295, CNOT9, TOM1L1, CSDE1, UBA2, MAP2K3, VEGFB, RDX, SIRT2, PYM1, PSEN1, RAC1, DDX3X, CD28, CBFA2T3, NKD2, PYHIN1, FAM170A,
RPUSD4, THBS1, RASD2, TNFRSF18, RAB7A, PTEN, MIR181B1, TNFRSF10B, SESN2, PABPC1, EIF3E, TBX1, ARRDC4, CARD14, ZCCHC13, SURMIR, SEMA4D, NDFIP1, DNAJA3, GSN, IL6, CCBE1, IL1B, JMJD4, OSM,
AKT1, PDCD6, TRIB1, CLU, NDUFA13, S100A12, MAGEC2, TNP1, DAZ4, SUMO2, PARP9, NOP53, SH3RF2, PIN1, EIF6, FXR1, EZH2, EGFR, USP13, CFL1, BMAL1, PDGFB, RANBP9, ZER1, MIR206,
CASS4, VEGFA, TNFRSF1B, APOE, FGFR4, MARCHF7, DIP2B, NIBAN1, PROM2, SEC22B, AXIN2, LTA, SNF8, MYLIP, VCP, BRAT1, CDKN2A, SAMD4A, PCIF1, RFPL1, MYH9, IL15, PXYLP1, UBQLN2, ARAF,
OGT, ERCC6, DACT1, PAIP1, STUB1, IKBKG, C1QBP, UBE2V1, BAD, HUWE1, LEP, ANGPT4, ATXN3, MMD, NKD1, HSPBP1, TENM1, SAE1, SSB, WNT7A, CDKN1B, IL21, CIB1, CRY1, KLF4,
EIF2B3, MTOR, MAPK7, PRSS22, LACRT, STK11, FBXW7, TFR2, PLK3, DAZ2, RNF185, CSF1, CAV1, SIK2, IFNGR1, EIF2AK4, KLKB1, C4BPA, TOLLIP, PINK1, EIF4G3, PRKAR2B, NCK1, EIF2B5, EIF4A1,
HSPA5, UPF3B, BRMS1, PELI2, IL17D, TNFRSF1A, DVL1, DAOA, USP8, HMGA2, MAPK8, NLRC4, POLDIP3, TBC1D7, BAK1, MAP2K2, EEF1AKMT1, CHP1, FAM20A, PRLR, PASK, MAGEA2, CTSC, ABCF1, ERBB4,
SLC25A37, LILRA5, FGF19, CAPN3, EEF1AKMT2, BANK1, NUPR1, MUL1, PLAUR, HDAC3, LYN, CAMP, RPS2, CTIF, ROCK2, DDA1, KLF2, ASB11, UQCC2, FBXO33, RAF1, EFNA3, STK4, PLD1, USP16,
PABIR3, LIN28A, INAVA, PKP1, NCK2, RHBDD1, UCN, METTL8, TGFB1I1, MIR16-1, BRAF, DIP2A, HECTD1, ADCY8, LRRK2, ARRDC3, TANK, TPD52L1, DTL, IL10RA, AKTIP, DDB1, SPHK1, DYNAP, PIBF1,
EIF2B4, SLC6A9, CSF1R, PERP, CARD10, CSNK2A3, HERPUD1, TRIM32, RBM3, AGER, NEK10, LRRTM3, NSUN5, DHX57, ECSCR, NSMCE3, SEMG2, TNFSF15, SMURF1, TNFRSF10A, TAOK3, RELA, VPS11, RAB1B, NPTN,
HSPA1A, IGF1, LDLR, RPUSD3, TNP2, EPHA4, BMI1, GPER1, LAT, ARRB1, SEMG1

Set: GOBP_POSITIVE_REGULATION_OF_PROTEIN_METABOLIC_PROCESS
positive regulation of protein metabolic process
Exact source: GO:0051247
